Organism: Homo sapiens
Source: Probes & Drugs

Targets (6):
- BAD (BCL2 associated agonist of cell death): cellular pActivity 7.52
- CSNK1G3 (casein kinase 1 gamma 3): inhibitor
- FLT3 (fms related receptor tyrosine kinase 3): inhibitor; biochemical pActivity 6.98; cellular pActivity 5.32
- PIM1 (Pim-1 proto-oncogene, serine/threonine kinase): inhibitor; biochemical pActivity 8.3
- PIM2 (Pim-2 proto-oncogene, serine/threonine kinase): inhibitor; biochemical pActivity 8.22
- PIM3 (Pim-3 proto-oncogene, serine/threonine kinase): inhibitor; biochemical pActivity 7.07

Compound: PMID21982499C14k
